BL1866 (FHL2)
Homo sapiens, Harmonizome dataset NURSA Protein Complexes

Set type: protein complex
Association: protein-protein complex associations by identification of protein in complex recovered using IP-MS
Measurement: protein complex by immuno-precipitation followed by mass spectrometry

Genes (143):
ACTG1, ACTG2, ANLN, API5, ARCN1, ARFGAP2, ARVCF, ASCC3, ATE1, BDP1, C16orf89, CAPRIN1, CCT4, CCT5, CCT8, CHTF18, CLASP1, CLASP2, CLTC, CNOT12, CNOT9, CRMP1, DAB2, DARS1, DCTN1,
DDX17, DDX19A, DDX46, DDX5, EEF1A1, EEF1A2, EEF1E1, EEF1G, EFTUD2, EIF4A1, EIF4A2, ENO1, EPRS1, FADD, FKBP15, GATAD2A, GATAD2B, GCN1, GGA2, GTF2I, GTF3C2, HCFC1, HDLBP, HLTF, HNRNPK,
HNRNPM, HNRNPU, HNRNPUL2, HSPA1B, HSPA2, HSPA4, HSPA5, HSPA6, HSPA8, HSPB1, IARS1, IGFBP3, IRS2, ISY1, KARS1, KIAA0513, KIF22, KIF23, KIF4B, KIF5A, KIF5B, KIFC1, LARS1, LDHA, LDLRAP1,
LMNA, LRRC40, LYZ, LZTR1, MARS1, MATR3, MED30, MSH6, MTA2, MYH9, MYL12A, MYL12B, NDRG1, NEK9, NOTCH1, NPEPPS, NUCLEOLIN, NUP155, PARP1, PCBP1, PCBP2, PDCD6IP, PFKP, PIAS2, PLOD3,
PMS2, POU2F1, PRDX1, PRPH, PSMD3, PUF60, RAB5B, RACGAP1, RAD50, RANGAP1, RARS1, RFC5, RPA1, RPL11, RPL7, RPRD2, RPS3, RUVBL1, RUVBL2, S100A7, SAR1A, SARS1, SEC16A, SLC19A3, SMARCAD1,
SMC3, SPR, SPTAN1, SSNA1, TARDBP, TRIM21, TUBA1C, TUBA3E, TUBB, TUBB2A, TUBB4B, TUBB6, UBA52, UCHL3, VIM, YBX1, YEATS2, ZBTB21
